MANCOZEB
Homo sapiens, DSigDB

Evidence: PubChem bioassay activity

Targets (3):
- NR1H4 (nuclear receptor subfamily 1 group H member 4)
- NR1I2 (nuclear receptor subfamily 1 group I member 2): Potency 28.1838 uM
- NFE2L2 (NFE2 like bZIP transcription factor 2): Ratio Potency (uM) 2.19584 uM; Potency 4.7308 uM
